# GW577921A

Organism: Homo sapiens
Source: DSigDB
Evidence: PubChem bioassay activity

Targets (1):
- YES1 (YES proto-oncogene 1, Src family tyrosine kinase): Potency 9.2313 uM
